# Microangiopathy in Diabetic Neuropathy

Organism: Homo sapiens
Source: Enrichr library Elsevier Pathway Collection
Set type: genes taking part in a curated pathway
Resource: http://www.transgene.ru/disease-pathways/

Genes (24):
IL1A MAP2K1 EDN1 VCAM1 CCL2 MAPK1 PRKCB MAPK3 JUN TGFB1 VEGFA PDPK1 ICAM1 SLC2A1 MAP2K2 FOS KRAS AKT1 IL6 MAP3K1 HIF1A AGER RAF1 NFKBIA
